translation
Gallus gallus, Gene Ontology annotations

The cellular metabolic process in which a protein is formed, using the sequence of a mature mRNA or circRNA molecule to specify the sequence of amino acids in a polypeptide chain. Translation is mediated by the ribosome, and begins with the formation of a ternary complex between aminoacylated initiator methionine tRNA, GTP, and initiation factor 2, which subsequently associates with the small subunit of the ribosome and an mRNA or circRNA. Translation ends with the release of a polypeptide chain from the ribosome.

Identifier: GO:0006412
Synonyms: protein translation
Parent terms: is a macromolecule biosynthetic process; is a protein metabolic process; part of protein biosynthetic process
Child terms with annotated genes: cytoplasmic translation (97); translational initiation (49); translational elongation (54); translational termination (8); tRNA aminoacylation for protein translation (40); mitochondrial translation (44); maintenance of translational fidelity (2)
Aspect: biological process
Evidence codes: IBA biological aspect of ancestor; IEA electronic annotation; ISS sequence or structural similarity

Genes annotated directly (2):
- MRPL51 (mitochondrial ribosomal protein L51): involved in, IBA; ISS
- MRPL41 (mitochondrial ribosomal protein L41): involved in, IBA; IEA

Genes annotated directly: involved in, IEA (117):
MRPL49, RPL34, MRPL20, RPL36A, RPL19, EIF1AX, RPL31, MRPS10, MRPS14, MRPL2, RPS6, RPSA2, SEPSECS, RPL37A, RPS24, J6367_mgt08, MRPS18C, MRPL15, RPS29, MRPS2, RPS15, RPS3, RPL22, MRPS18A, LOC107049046,
J6367_mgt11, MRPS6, MRPL17, RPL11, CPEB1, RPL9, RPL36, RPL6, MRPL23, RPL23A, MRPS15, MRPL37, RPL13, RPL35, RPL22L1, MRPL3, NARS, RPS28, LOC107055485, RPL37, MRPL33, J6367_mgt06, RPS14, RPL38, RPL29,
RPL32, RPL10A, RPL3L, RPL21, J6367_mgt19, MRPL47, RPS21, RPL14, QARS, RPL5, RPL26, J6367_mgt03, QRSL1, RPS12, RPS16, RPL8, J6367_mgt12, RPL15, MRPS17, CPEB3, LOC121107538, MRPL32, RPL27A, J6367_mgt07, RPS11,
RPS17, MRPL13, CPEB4, RPS8, MRPL35, RPL4, RPS26, MRPL18, CPEB2, MRPL24, EIF4G1, MRPS16, RPS27A, J6367_mgt20, A0A8V0X0T8, DDA1, RPL27, MRPL36, MRPL14, RPL23, RPS7, RPP30, UBA52, RPS23, RPL35A,
MRRF, RPS15A, RPL26L1, RPL39L, J6367_mgt17, MRPS9, MRPL16, MRPS30, MRPS21, J6367_mgt05, RPL18A, RPS20, ABCE1, MRPS23, MRPL19, RPS13, EPRS

Genes annotated directly: involved in, IBA (8):
- MRPL55 (mitochondrial ribosomal protein L55)
- MRPL10 (mitochondrial ribosomal protein L10)
- SRBD1 (S1 RNA binding domain 1)
- RARS (arginyl-tRNA synthetase)
- EEF1A2 (eukaryotic translation elongation factor 1 alpha 2)
- GSPT2 (G1 to S phase transition 2)
- EEF1A1 (eukaryotic translation elongation factor 1 alpha 1)
- A0A8V0XMD7

Genes annotated directly: involved in, IEA; IBA (16):
MRPL12 MRPL22 MRPL27 MRPL30 MRPS11 MRPS12 MRPS5 MRPS7 RPL10L RPL12 RPL3 RPS2 RPS27 RPS27L RPS3A RPS4Y1

Complexes and other annotated entities (20):
- lncRNA (ENSGALG00010006272.1): involved in, IEA
- lncRNA (ENSGALG00010030072.1): involved in, IEA
- long non-coding RNA NONGGAT002524.2: involved in, IEA
- long non-coding RNA NONGGAT002525.2: involved in, IEA
- long non-coding RNA NONGGAT002526.2: involved in, IEA
- long non-coding RNA NONGGAT002527.2: involved in, IEA
- non-coding RNA: involved in, IEA
- Phe tRNA from Gallus gallus (PDB 8Q7Z, chain V): involved in, IEA
- tRNA: involved in, IEA
- tRNA Trp BCA: involved in, IEA
- tRNA-Ala: involved in, IEA
- tRNA-Gln: involved in, IEA
- tRNA-Glu: involved in, IEA
- tRNA-Leu: involved in, IEA
- tRNA-Met: involved in, IEA
- tRNA-Pro: involved in, IEA
- tRNA-Ser: involved in, IEA
- tRNA-Thr: involved in, IEA
- tRNA-Trp: involved in, IEA
- tRNA-Tyr: involved in, IEA

Further genes annotated to more specific terms (150):
A0A8V0X4N2, A0A8V0X4V2, A0A8V0X7S3, A0A8V0XGA7, A0A8V1A944, A0A8V1AAU9, AARS1, AARS2, AARSD1, ANKZF1, ASCC2, ASCC3, CARS, CARS2, CDK5RAP3, CDKAL1, CHCHD1, CHST4, DALRD3, DARS, DARS2, DDRGK1, DENR, DHX29, DHX33,
DRG1, DRG2, EARS2, EEF1B2, EEF1D, EEF2, EEFSEC, EIF1, EIF1AD, EIF1B, EIF2A, EIF2B1, EIF2B2, EIF2B3, EIF2B4, EIF2B5, EIF2D, EIF2S1, EIF2S2, EIF2S3, EIF3A, EIF3B, EIF3D, EIF3E, EIF3F,
EIF3G, EIF3H, EIF3I, EIF3J, EIF3K, EIF3L, EIF3M, EIF4A2, EIF4E, EIF4E1B, EIF4E2, EIF4E3, EIF4G2, EIF4G3, EIF5, EIF5A, EIF5A2, EIF5B, EIF6, ETF1, F1P137, FARS2, FARSA, FARSB, FASTKD2,
GATB, GATC, GCN1, GFM1, GFM2, GIGYF2, GTPBP1, GTPBP2, HARS1, HARS2, HEMK1, IARS, IARS2, KLHDC10, LARP1, LARS, LARS2, LOC101750690, LOC107049913, LRRC47, LTN1, MCTS1, MIF4GD, MRPL21, MRPL43,
MRPL44, MRPL58, MRPS34, MRPS35, MTFMT, MTIF2, MTIF3, MTRES1, MTRF1, MTRF1L, MTRFR, NARS2, NEMF, PELO, PTCD3, RACK1, RARS2, RCHY1, RNF14, RNF25, RPL7, RPLP0, RPLP1, RPLP2, SARS1,
SARS2, SAYSD1, SECISBP2, SECISBP2L, SKIV2L, TARS, TARS2, TARSL2, TCF25, TPD52, TRIP4, TRNAU1AP, TRNT1, TTC37, TTC4, TUFM, UFL1, UFSP2, USP10, WARS, WDR61, YARS, YARS2, ZC3H15, ZNF598
